Curated Gene Ontology annotations of one organism
Evidence codes: EXP inferred from experiment

extracellular region (cellular component, GO:0005576)
- D6C4J2 (Conotoxin Cl14b): located in, EXP PMID:20363338
- P0CI41 (Omega-conotoxin Cl16a): located in, EXP PMID:20363338
- P0DRL1 (Conotoxin Cal6.4a): located in, EXP PMID:21172372
- P0DJC0 (Conotoxin Cl6d): located in, EXP PMID:20363338
- D2Y168 (Conotoxin Cal14.6): located in, EXP PMID:20363338; located in, EXP PMID:21172372
- P0DJB9 (Conotoxin Cl6c): located in, EXP PMID:20363338
- P0DTX7 (Conotoxin Cal29b): located in, EXP PMID:30791616
- D2Y3T1 (Conotoxin Cal16.1): located in, EXP PMID:21172372
- P0DRL2 (Conotoxin Cal6.4b/Cal6.4c): located in, EXP PMID:21172372
- P0DJB2 (Conotoxin Cal6.43b): located in, EXP PMID:21172372
- D6C4I9 (Conotoxin Cl14c): located in, EXP PMID:20363338
- D2Y492 (Conotoxin Cal6.11): located in, EXP PMID:20363338

Organism: Californiconus californicus
